Organism: Homo sapiens
Source: DSigDB
Evidence: PubChem bioassay activity

Targets (5):
- AR (androgen receptor): Potency 54.4827 uM
- NR1I2 (nuclear receptor subfamily 1 group I member 2): Potency 2.2387 uM
- CYP19A1 (cytochrome P450 family 19 subfamily A member 1): Potency 38.5708 uM
- NFE2L2 (NFE2 like bZIP transcription factor 2): Potency 54.4827 uM
- AHR (aryl hydrocarbon receptor): AhR Potency (uM) 45.8415 uM

Compound: ISOFENPHOS
